# mmu-miR-335-5p

Organism: Mus musculus
Source: RegNetwork

Targets (370):
Ckap5, Klhl28, Phf20l1, Bcan, Daam1, Rsbn1, Wnt10b, Ppp1r3a, Arhgap18, Usp28, Rad21, Rchy1, Sf3b3, Med6, Tsen34, Cd79b, Phf1, Spty2d1, Akap9, Tmcc3, Pou6f1, Stim2, Tex14, Pdhx, Tex55,
Fbxw16, Bag5, Srek1ip1, Npas4, Map2, Fanca, Fam78a, Trmt11, Sidt2, Bivm, Mgarp, Rtn4rl1, Adam19, Sephs1, Ublcp1, Dcun1d3, Atxn1l, Atrx, Zfp592, Eif4e2, Kmt5a, Ptbp2, Zcchc17, Serpine1, Ahsa2,
Sod2, Slc45a3, Prpf38b, Slc25a17, Man1a, Enpp4, Csprs, Serpine2, Cntnap4, Nfatc3, Akap10, Ptpra, Fam107b, Ophn1, Klhl15, Ppp6c, Mapre1, Zpld1, Prpf4b, Syn2, Dusp28, Ccl7, Apeh, Bsdc1, Vcpip1,
Acvr1c, Il7, Pmepa1, Tnrc6b, Lrrtm3, Hand1, Hpcal4, Kdm4c, Zfp335, Tmem106c, Nxph1, Igf2bp2, Cryl1, Cntn6, Hao1, Nrg1, Magee1, C1d, Polr2d, Cdh10, Hnrnpr, Tmem184c, Tmem260, Cdh11, Retreg3,
Actr2, Arhgap12, Lonrf1, Maco1, Ccdc47, Rb1, Clock, Syncrip, Pcnx1, Sec24a, Zkscan2, Fign, Pcdh19, Spint1, Glipr2, Nfat5, Cnn1, AU022751, Abcc5, Prmt8, Fmr1, Ywhah, G6pc1, Gpat3, Selenoi,
Odc1, Naa50, Sostdc1, Got1, Simc1, Ibsp, Zdhhc8, Fkbp14, Hoxd12, Arpc5l, Snip1, Plk4, Nxpe2, Zswim8, Sgms2, Isl1, Rundc3b, Kmt2c, Ahsg, Htra2, Prpf40b, Upf2, Sp1, Plod1, Cryba4,
Crnkl1, Bcl7b, Mbnl1, Zmat1, Pld5, Hif1a, Peli1, Cdx4, Olig3, Ddx31, Tanc2, Ankra2, 2510009E07Rik, Calu, Snca, Ehd1, Tk2, Snx17, Tshz1, Pkd2, Map3k2, Gspt1, C77370, Psd3, Nudt16l1,
Stambpl1, Dcaf12l2, Enpep, Rab3c, Tmem38b, Trim3, Tada2a, Snrpc, Fam131b, Rprm, Apln, Bmi1, B4galt4, Dab1, Il17rd, Cnih4, Rock1, Tcp11l2, Prss46, Fat3, Acot11, Sorcs1, Eif2s2, Kctd20, Tmem64,
Hopx, Glyr1, Foxj3, Slc30a5, Ubqln2, Prl8a2, Gfap, Amot, Dapk1, Ppp2r5d, Plac8, Ddx5, Vcp, Epx, Rer1, Chp1, Kdm2b, Mrps23, F13a1, Evi5, Speer4a1, Crabp1, Casq2, Zfp326, Adam21,
Rps6kc1, Dll4, Pdcl, Phtf2, Susd6, Eif4a2, Nsd3, Whr1, Otud7a, Nrxn1, Cep350, Hic2, Spr, Dvl1, Etf1, Slc30a6, Ube2g1, Chic2, Spats1, Chfr, Cspg5, Bhlhb9, Arrdc3, Pgf, Rlim,
Slc8a1, Lrrfip1, Egln1, Nus1, Sertad2, Fyb1, Cntnap3, D030056L22Rik, Edem1, Tfap2e, Nudt12os, Ro60, Tex261, Rbm27, Med21, Ypel2, Homez, Zeb2, Hsd17b12, Mta3, Fam13c, Csnk1g1, Strada, Ppargc1a, Galp,
Uba3, Sptlc3, Zfp64, Arhgef12, Nckap5, A530006G24Rik, Eri2, Tent2, Slc36a3, Kif4, Catspere2, Asxl1, Fkbp1b, Pcm1, Rasa1, Commd2, Fmn1, Rbm8a, Ric1, Satb2, Hlf, Ikbkg, Ttc1, Relch, Cand1,
Slc71a2, Sun2, Ube2h, Ndn, Larp1b, Secisbp2l, Zmpste24, Scrt1, Pramel13, Wwp1, Mecp2, Cnot7, Cdk13, Gsx2, Eif6, Col5a2, Lurap1l, Bcl2l11, Tmem154, Usp6nl, Col19a1, Kat7, Adgrl2, Cdc42, Pigb,
Cyld, Mpp7, Aldob, Srf, Lsm3, Tgfbi, Slbp, Trim28, Ndst4, Pgcka1, Tfdp2, Gzf1, Nt5dc3, Zfp113, Jag1, Stard7, Onecut2, Lalba, Cntnap2, Igfbp7, Srpra, Atp5mg, Max, Sos1, Ubap2l,
Tmod1, Pcdh9, Myo1d, Rbfox2, Efnb3, Mat2b, Kif2a, Zfp654, Cpsf2, Kcnj4, Sv2b, C2cd3, Bcl11b, Hoxd8, Muc19, Taco1, Ap3s1, Srsf11, Zfp788, Galk2
